Organism: Mus musculus
Source: miEAA, miRPathDB GO Biological process mature

microRNAs (6):
mmu-miR-466o-5p, mmu-miR-3073a-3p, mmu-miR-142a-5p, mmu-miR-466c-5p, mmu-miR-466b-5p, mmu-miR-186-5p

microRNA set: regulation of Ras protein signal transduction
